protein quantitative trait loci
Homo sapiens, Harmonizome dataset GAD Gene-Disease Associations

disease cluster belonging to disease group other (Genetic Association Database)

Set type: disease
Association: gene-disease associations curated from genetic association studies
Measurement: genetic association by data aggregation from genome-wide association and other genetic association studies

Genes (51):
ABO, ADGRD1, ANGPTL6, ANKRD30A, ATP2A2, BCO1, CACNB2, CCL4L2, CDAN1, CHD1L, CNTN1, COL11A1, CRP, CTNNA2, CYBC1, CYRIB, DIRAS2, DLG2, DOCK2, DSC3, DUT, DYSF, EPC2, EPS8, EYA4,
FGF3, FZD8, GADD45G, GDAP1, GGT1, GJA1, HLA-C, HS3ST3B1, IL18, IL1RN, IL6R, KCNQ1, KHDRBS2, KIRREL3, LPA, NXPH1, OSBPL1A, PAFAH1B2, PDZRN4, PI15, ROBO1, SACS, SASH1, SH2D6, SHBG,
TMEM38B
